hsa-miR-330-3p
Homo sapiens, ENCORI (starBase), predicted sites supported by Argonaute CLIP-seq

Targets (1753):
WTAP, MAGEE1, XPNPEP3, MMD, TOP1, BGN, PLAGL2, MKRN1, PANK2, KIF1B, B4GALT5, PPIL1, PTPN11, FN1, SLF2, LDLR, ROCK2, SECISBP2L, ANKRD52, FOXO1, ACAP2, OTULIN, TRA2B, EIF1AX, NBEAL1,
RMND5A, TDG, SRSF6, CDH1, RAF1, IER2, SLC30A7, WARS1, KIF2A, ACTR2, LDLRAD4, GFRA1, AC068946.2, EDA, PAPOLA, PPM1H, DOCK5, CALM1, SFXN5, MAP4, CDCP1, FRMD4A, TMOD3, MAPRE1, HARS1,
PCDHGB6, VPS4B, CBFB, MBNL3, ROCK1, SNAI2, C1orf52, NDFIP1, RAB4B, RPL22L1, ZBTB1, KPNA1, RMI2, EIF4E, ACER2, ARL8B, GCLC, EIF5, MMP14, TBC1D12, CYB561, LNPEP, DCBLD2, RNF217, ZNF22,
HTT, AC087721.2, MTFR1, MMP2, ARHGEF18, MEGF9, SPARC, MGAT5, ABHD15, TPM4, TP53INP1, MINDY2, NPAT, SLC38A1, SMARCC1, MAP2K3, LIFR, SCARB2, HOXA9, OLFM1, GOPC, BRI3BP, HOXA11, PPM1F, RNF146,
ZNF609, ANKRD46, SPICE1, CD47, CCND1, USP53, TSPAN7, TMEM138, LEMD3, HK1, PLSCR1, TOR4A, PALM2AKAP2, CHP1, SLC6A15, PPP1CB, GSR, VPS13C, FOXK2, SMC5, ATP5IF1, TOMM20, NUP50, MRPL43, MDH2,
ADCY6, SLC23A2, CCDC186, TM7SF3, MSL2, KCTD12, HNRNPH2, CDC73, UCHL1, TAF7, SUSD6, FKBP1A, MARCKS, BCL2L2-PABPN1, NAA30, C1orf21, PTPN12, VTI1A, MID1, GAB1, SMIM29, ESYT2, PHF13, CRTC3, PCTP,
PRXL2C, ATL3, CAB39, FAM78A, PEBP1, TET3, ETS1, HSPG2, JPT2, TMEM33, PPARGC1B, VCF1, BACH1, SOX2, TNS3, YOD1, CNKSR3, PCDHGC3, OSBP, ARF6, ESYT1, NUDT16, SULF1, CLDN1, DLST,
SFT2D3, COPB2, RNF144B, BCL9L, ARFGEF2, EIF2AK1, CSTF2, MORF4L1, ERAP1, YWHAB, RASGEF1A, AK2, USP33, CPEB2, USP31, CNTNAP3, SDCBP, ESS2, RAB3C, DLX1, TMEM245, CYB561D1, YAP1, MRPL42, OAZ1,
CCNJ, TECPR2, CDH5, MAPRE2, RRM1, ZFAND1, CBX6, CLDN4, CMPK1, YEATS2, ATL2, AL365205.1, VMP1, CEP20, OSR2, CAPZA1, MCM2, CREBBP, DGKQ, SET, HERPUD1, FAM174B, EEF2K, SLC25A12, IRF2,
CDH2, ECT2, PCDHGA7, IKZF5, MEX3A, ZNF436, SYNGR2, TASOR2, MBNL2, ACSL4, VPS54, CGGBP1, STIM2, SPTLC2, SH3BGRL2, CD164, NUAK2, PLPBP, GNAI2, IL13RA1, RPRD1B, RALA, HNRNPUL2, PLCL2, MAP3K1,
SOX6, FIS1, SUN2, PNRC2, RAB29, ADD3, ZFHX3, BTN3A3, CERS6, CDC50A, DTX3L, SMARCD2, SLC35F5, GLUL, KCNAB1, DNAJA2, FBLN5, TNRC6A, SLC19A2, MYADM, NCOA2, RND3, SHROOM3, TMEM268, TMEM64,
ZFYVE16, PDLIM3, CLCN3, PLBD2, ATP9A, AKAP11, TNPO1, USP5, SF3B1, GOSR2, NFE2L1, GOLGA1, PHC3, SLC9A6, ABHD17B, CREB3L2, CKAP2, SUGT1, AFP, CCDC117, MAFG, ZMYND8, CCDC43, DPYSL5, TMEM203,
LATS1, ITGB8, GPAM, DORIP1, DDT, TIMM10B, WDR83OS, TTC33, PDCD4, HGSNAT, RAP1GDS1, STXBP3, LUC7L2, MRFAP1, ZDHHC21, SNIP1, JMY, CLEC2D, SLC22A17, SMARCA2, PRKCB, FNDC3B, PLAGL1, JARID2, SLC39A10,
COQ10B, GRB10, EID1, IFNE, TBC1D10B, EP400, VMA21, PGK1, NIBAN2, CDV3, DPY19L4, SARAF, NUP58, RYK, SGO1, RAB8B, HNRNPR, RBM5, POLR2M, CCDC50, CGN, PSIP1, RUNX1, BICD2, SRPK1,
VPS35L, SNX30, RIN2, MEF2D, PRKACA, EPB41L1, CCDC88C, CTDSPL2, HAUS3, UGGT1, CHD2, NFIA, RAB14, ITPRIP, ZNF264, UBE2Q1, CREB3L1, PCDHGA10, CACUL1, SFRP1, NAA15, ATP5F1A, DENND1A, AEBP2, ZBTB10,
PIP4K2C, USP37, PPP2R5C, COPZ1, SYPL1, TENM1, RNF126, KMT2A, NEK6, MRFAP1L1, TULP3, CLIP4, RANBP3, TCAP, GNA12, GUCD1, STK40, TARDBP, FYTTD1, GJC1, EFR3A, RAC1, DNAJB6, EFNB2, ABCC5,
CHD9, CPT1A, ANO7, DAZAP2, ZBTB16, RAP2C, PDXK, AFF4, DNM3, GATD1, TGOLN2, IGF1R, RNF38, NSD1, DCAF5, PPIF, CLK1, ATP6AP1, ELAVL2, AF241726.1, PIK3C2A, MEF2A, TSPAN14, SNTB1, BTRC,
AL139300.1, RIMOC1, PAK2, SPRY4, FRS2, HNRNPAB, RNF111, UBE2G1, JUP, ST13, PSMB2, KBTBD2, KIAA0930, RAB23, SRP9, KLHL12, STAU1, SEPTIN8, DAB2, B3GLCT, DNAJC13, SKP2, SLC37A3, CHST3, PATL1,
GATA2, GCN1, SPRYD3, CLIP1, INSR, REV3L, SDC2, ZFPM2, TAB3, CLN6, TFRC, TBL2, UBE4A, BCL7B, CDS2, USP12, FXR1, TEAD1, MEF2C, AC107871.1, ENC1, CREBZF, ABLIM1, LARP1, PIM3,
ZMYM3, PHAX, RFLNB, TUBA1B, VGLL4, PRRX1, CTDSP2, ETNK1, TOX4, SMPD4, NXF1, H2AZ2, CYB5A, RCC2, ITPR3, NUFIP2, SERP1, ITGA11, GLYR1, PABIR2, MSH6, FAM168A, TBC1D2B, MYL12B, MTCH1,
MAP9, CSNK1A1, PCMT1, GOT2, ADCY1, PI4K2A, TFAM, LHFPL2, CBL, WDR1, MYO1C, PUM2, SALL1, PAFAH1B2, PPIC, SEC31B, PAFAH1B1, EDEM3, RFNG, RUNX2, SEC62, CD59, MEGF8, HGD, ID1,
ZCCHC24, CTNNB1, LYN, BAZ2A, ANKRD33B, CPSF2, SPPL2A, BAG5, SYDE1, SNX19, GATAD2B, KCTD5, CAPZB, CELSR1, CDK1, PEG10, NCOA3, PURA, RAP1B, TRAPPC8, JUN, AC026464.6, EIF4H, ERRFI1, ORC5,
NR4A3, MRS2, KLHL20, PTPN18, AP001273.2, MZT1, KLC1, RRM2B, MICU3, PSD3, TMED8, GRPEL2, TCEA1, TRIM37, SRGAP1, TUFT1, GMEB2, MAML1, YWHAH, RYBP, TRIM44, ALG1, AC010422.8, TNRC6B, HP1BP3,
LRR1, CTDSPL, APPL2, TOMM34, TIPARP, PDE3B, TK2, ENTPD7, NUP43, PGRMC1, C12orf76, PTPRD, CSRNP1, ZNF800, TRPS1, ATXN1L, FAM13A, SRPRA, DKK3, SIDT2, EXOG, PCDHGA12, ATP2B1, RCOR3, MAPRE3,
HIPK2, YLPM1, CAST, MAP2K1, BUB3, PTPN4, PLAG1, TGFBR3, BLOC1S5, MATCAP1, KREMEN1, MBD4, ZNF706, CTPS1, NECAP2, CD99, SPATS2L, FBXW11, USF3, ZC3HAV1, MYLIP, HBEGF, ARHGAP19, API5, RPS6KA5,
SRSF2, MBD3, HCFC2, PCDHGC5, RTL6, SP1, TSC22D2, MIGA1, MED1, ZNF566, FADS2, PCDHGA6, SLC7A2, SPCS2, CCL20, PDRG1, MIDN, AIDA, EFNA5, LRRC58, CACNA2D1, EPHA4, TSLIG3A, MON2, TOR1AIP1,
PPP6C, JADE1, AC253536.7, HOXA3, BEND3, SUDS3, SEMA6A, SYT11, RNF213, SRSF3, SPRED1, FN3KRP, SLC12A2, CREM, VHL, AKAP13, PTAR1, SPOPL, TCF4, USP36, EZR, NECAP1, OLA1, PAQR3, CPSF7,
KLHDC10, CS, ZDHHC7, MKLN1, HYCC1, SYBU, MPZL3, ZCCHC14, ZNF827, FAM89A, NETO2, GTF2A1, LAPTM4B, SNX8, INSIG2, MORC3, NAA50, RHOBTB3, NIN, CD9, SUMF1, ILK, DHX40, NDUFAF4, TPM3,
SNTB2, TGFBR1, RAB2A, TMEM123, CDK6, PRC1, PPP3R1, BMI1, LBR, SACK1D, UNC13A, RNMT, SELENOI, NDRG1, PPP1R8, ADSS2, TMEM126B, ANKS1A, ZSCAN25, IST1, UBE2D2, UBE2J1, COL5A2, ZFC3H1, WBP2,
MTURN, WIPI2, TIRAP, IMPACT, VDR, CCNQ, SRRM4, RIMS4, TMEM121B, RMP64, CCND2, SNX2, CA2, ANP32E, MAN1A2, PTTG1IP, TUBA1C, GSKIP, SCN2B, MAPK1, JCAD, CLTB, TSPYL1, NEK3, ZNRF2,
ARMC8, BLOC1S2, IQGAP1, HOOK1, CCDC112, SMAP1, AZIN1, CD200, MLLT10, ZMIZ1, ALDH2, AP3M1, POM121, TOR1B, PLCL1, NCEH1, SOX9, GFPT1, PTN, DHX37, UBE3C, KPNA3, EFCAB14, ADGRL2, ITM2C,
UNKL, PARD6B, PCDHGA5, ARHGAP44, RCOR1, CNST, SON, DSTYK, TRAPPC6B, RHBDF2, KIAA0232, PTGIS, CNEP1R1, BCL11B, CCSAP, ITPKB, ZNF445, BCL9, DNAJB5, EHD1, NDC1, LSM4, HDGF, LY6E, TRIM3,
CREBRF, STX3, SLC7A6, SH3GL1, QKI, ULK1, PFDN1, PCDHGB1, MECOM, PCDHGB7, NUSAP1, NCKIPSD, PHF20, ADCY9, RPRD1A, HTATIP2, ERC1, BLOC1S5-TXNDC5, E2F1, PLPP3, HOXA5, PCDHGA4, FBXO41, AL135905.2, C4orf46,
CDC34, KIF14, GFAP, ZDHHC18, NCAPG, ATP13A3, KDM5A, PTPRK, SF1, UBL3, FAM107B, GNAQ, RUSF1, ZNF318, FAM199X, SLC30A1, HACE1, ABI3BP, ZBTB20, PLEKHB2, ABHD14B, SORT1, ASPH, URB1, USP34,
APLP2, IBA57, MNT, CLIC4, GPATCH8, KCNJ10, SLC35F1, TRIM55, FBXL5, PTP4A1, DNAJC24, XPOT, NFKB1, ZNF236, SRSF9, CBX7, RGS5, PALM, AMPH, MED6, HIF1A, ZNF410, C5orf24, HK2, ADIPOR2,
METTL16, RASA2, ZNF607, PCDHGB5, MAP1B, LMBRD1, SHPRH, RLIM, GNAI1, GGA3, SLC5A3, SLC39A9, SRD5A1, CLOCK, AP2M1, TBX3, SOCS4, PIGQ, PIGM, POGK, GNB1, NUP153, RAP1A, KRIT1, ASCC3,
CLCN5, RO60, ACBD3, NIP7, RBBP7, CDC37, AC068831.6, MIER3, ICMT, LRPPRC, ITGA8, KIF23, PCDHGB3, TAF2, XRCC5, SLC25A3, TENT5C, PIGS, TP53, SUN1, SATB2, C6orf120, FOXP1, SLC25A24, FEM1B,
VPS37B, SLC1A2, PCNX4, TXNDC17, MTMR9, PCDHGA1, SLC7A1, AEN, ZNF395, GUCY1A2, NFATC3, THOC5, EFNA3, MIB1, ATRX, ZNF292, YWHAQ, WRNIP1, ALCAM, RTF2, FOXN2, TOP2A, NCOA4, MLC1, C19orf25,
UBE2D3, RBM12, SLC4A3, GPCPD1, ATP2B4, YES1, ZFHX4, FOXA1, ZRANB2, TUBA1A, LITAF, SPATA2, RAB39A, MRPS11, WDFY3, A2M, GALNT10, TTPAL, HMGA2, KMT2C, CAMSAP2, DAG1, ABI2, PIKFYVE, ZNF451,
SASS6, AMOTL1, MTCL2, SNX4, TM4SF4, TTBK2, MAPK1IP1L, CAVIN1, RC3H2, ZNF697, TMED10, TICRR, IRX2, METAP2, TIMP2, ADD1, DDOST, RAP2A, TOMM6, DYRK2, TENT5A, AKAP10, IMPA1, PCLAF, SEMA4D,
DCTN3, MGAT4A, TMBIM1, CHFR, LARP4, PIK3R1, MAP2K4, TBCC, TNPO2, HS1BP3, RAB11FIP1, RTKN, ZBED1, GHITM, CALML4, UBR1, ASXL3, KCNQ5, MAP4K4, FSTL4, UBXN7, CCPG1, ASB1, TRIB3, ACBD5,
AGO1, SLC35F6, TMEM182, CDKN1B, ADM, WNK1, SYNPO2, GOLPH3L, QSER1, IGFBP5, CUX1, EDC3, ADAM10, SETD7, MYPN, TVP23C, SEPTIN11, FGFR1, SEC24D, CCSER2, CRKL, DNAJB14, ADGRL3, NUCKS1, ERGIC2,
IMP3, MOSMO, SEMA3C, SMIM15, UBE2Q2, SGSH, TJAP1, PRRC2C, GPHRA, WASF2, SS18, GPM6B, PPCS, DICER1, PCDHGA3, SYNPO2L, PURB, ZNF91, IRS4, RAB11FIP5, TNFRSF10B, KLHL24, MMP16, CPD, TBX5,
C5orf15, MED14, TARBP2, GPR27, NID1, NDEL1, SYNPO, CSNK1G3, H2AX, PLEK2, ECHDC1, BIRC2, SOCS5, OXCT1, MED17, GDA, ANKRD40, GASK1B, NUMB, KRR1, DDR2, POLE3, LRIG2, APBB2, MXD1,
OSTC, UBTD2, ZNF106, ARVCF, EEIG1, PMP22, RBMS1, RTF1, PROX1, LIPA, IL6R, TAF5, TENM3, SORL1, DCP1A, KLHL42, SH3PXD2B, ARMCX6, SCOC, BTG2, DKK1, PCDHGA8, KIAA1671, DHX33, TGM2,
CLUH, NRIP1, ACOX1, SPRYD7, SLC35F2, MFN2, ADAM19, ERBIN, ADAT2, ZNF221, ATE1, NOS1AP, SCAF11, CDH13, PRELID3B, PDE5A, AGPAT4, ARNT, ITGB3, GPD2, FAM177A1, CNTN2, DDHD1, CCN2, EIF2AK4,
DCUN1D4, PTGFRN, ARL4C, TIMM13, CAMK4, SULF2, AHRR, CAP1, FAM20B, PRKAA2, MTDH, BRIP1, LIPG, LRATD2, KIF3A, AMMECR1, LRP8, SNX9, APH1A, ZNF367, CNBP, TSC22D3, PGAP4, PCDHGA2, SORBS3,
USF1, SPECC1, MAT2A, ENO1, COL4A5, IL6ST, MBNL1, RPL15, SLC46A1, MPP2, ZBTB39, ITPK1, ELK4, VAPB, FBXO34, HOOK3, CTTNBP2NL, TBC1D16, C15orf40, GATC, EDN1, MECP2, GTPBP4, TFPI, ATP6V1A,
E2F6, PTGS1, SMAD7, WDR37, EEA1, TET2, DDX28, SF3A1, MRNIP, TCF12, SOX13, AL355315.1, SDHC, RASSF8, SKA2, PRKACB, TMED7, FUBP1, SRSF1, MCM3, ARHGEF9, PKN2, SERINC1, PJA2, SOD2,
KLF3, E2F3, DIAPH1, TMEM170A, USP22, LPL, HELZ, UBE2E2, PRKCE, DCUN1D1, MED28, MKI67, BCOR, GAS7, ENO2, CDK17, SPINT2, AP3M2, GAPVD1, C6orf62, PLOD2, HNRNPU, SMC6, MTMR12, UPF1,
RAB10, SLCO1A2, NPTX1, ATF1, MAP3K20, DDI2, TVP23B, APH1B, STOM, SREK1IP1, S1PR1, RNF144A, CIPC, PSME4, SCD5, ATP2B2, PHLDA1, GRAMD4, PTEN, LRP6, TMBIM6, SYNJ1, RFWD3, SLC2A4RG, TULP4,
INSIG1, PGM2L1, SRL, CTIF, PICALM, TXNDC5, PTPN1, EXT2, SEL1L, CYFIP2, KHNYN, GID8, PFN1, ERLIN1, ETV5, PLSCR4, DDX6, TRIM11, ZBTB38, CMTM4, TMEM109, TBC1D4, LRP3, ARMC1, SMG1,
GRIN2B, SPCS3, ENAH, DFFA, SS18L1, GAN, ZFYVE21, TMEM45A, TBL1XR1, PDE4D, IPO9, PRTG, TSPAN3, RUFY3, TTYH3, DCP2, RASA1, PDK4, PFAS, TRAK2, FGFR3, NRCAM, EPB41L3, LMBR1L, EDEM1,
BACE1, ELOVL5, FAM222B, MEAK7, WASF3, NEK7, ADCYAP1R1, CHURC1, UBE2K, FST, CA12, BTF3L4, STARD4, PRSS12, DYNC1LI1, BTG1, TNFAIP3, PDLIM5, EMP1, CYTH3, OAT, GPR107, PEDS1-UBE2V1, SZRD1, SRSF10,
UBE2Z, MLEC, GPM6A, KPNB1, RFX1, DEK, SEC13, ARPC5, TNKS, CORO1C, SEC23A, RNF141, PCDHGA9, STARD7, DPYSL2, CTCF, PTPRE, AP1G1, TIGAR, UBE2W, PPP1R15B, ALG8, RCBTB1, INHBA, WDR76,
TMEM35A, KANK2, CPNE8, YWHAG, CNP, PRKD3, SLC1A4, PPP1R12B, NOL4L, PPM1K, SACM1L, DUSP16, MYEF2, CSDE1, KLHL9, IRAK2, UBXN4, HSD17B11, TWF1, TMEM43, OTUD4, AL031681.2, TMEM59, WDR33, PRR13,
SIX1, GNG12, SURF4, ZDHHC20, RAD23B, FHL2, DOCK11, ABHD2, RRP1B, CCNL2, PCDHGC4, PRP4K, TMEM248, AKR1B1, KLHL21, ZNF711, TPX2, C1QBP, AFF1, SSH2, MTX3, NUDCD3, BMPR2, EPB41L2, ZHX1,
KLF10, LMNB2, TMEM144, RAD51AP1, DPYSL3, SCP2, AP001931.2, PPP4R1, LMO3, PGRMC2, PCDHGB2, GARS1, LPIN2, KIRREL1, ZNF217, NKRF, HNRNPUL2-BSCL2, RHOB, ARL2BP, MTPN, BBX, DDX51, CAPRIN1, ITGA2, ZFX,
METTL21A, ANKRD50, NT5DC3, NAP1L1, LIN28B, KBTBD6, NKTR, EPB41, RBFOX2, PCDHGB4, RCC1, KHDC4, ADGRG6, RAPH1, EAF1, RPS6KA3, NUP62, POT1, MESD, ANP32B, FAS, ZNRF3, CYSTM1, ARHGAP21, SDC4,
IRF4, FADS1, HNRNPC, NUDT21, TRIM25, TRIM14, ANKS1B, NFAT5, SESTD1, CBX5, SMURF2, CLSTN1, ST3GAL5, RSBN1L, URM1, ZBTB2, TSEN15, RAB11FIP2, POLR1B, ARHGAP12, CARD8, XIAP, DCTN4, VCL, CREB1,
N4BP2, FKBP14, GTF3C4, GORASP1, PRKAB2, HNRNPK, FOXP2, TMX3, ATG9A, CPEB4, ZHX2, SCD, RSF1, N4BP1, RNF4, EXOC2, COTL1, PLXNA2, ZNF462, BCLAF1, MYH10, ZBTB41, BNIP3L, SFT2D2, LIN7C,
BPNT2, IGF2BP1, OCIAD1, ZNF512, CELF1, GLUD1, PHLPP2, EPC1, COPS5, COX7A2, OGT, TMEM184B, KRAS, ARPP19, CRAMP1, NCAPD3, EXOC8, PHC2, TXNRD1, CETN2, TIMP3, CXADR, ECHDC2, TBC1D25, COG8,
MRPL44, ARHGEF12, HMG20A, FNDC3A, ATP11B, HACD3, AC015813.2, TACC1, ZFP91, WDR26, TRIB1, CD93, RAP2B, RPUSD1, RHOT1, SMARCA1, DNMBP, SLC7A11, JMJD1C, WDR44, PPM1B, C8orf58, ANGEL2, ZBTB44, UCP2,
PWWP2A, ARPP21, ARID5B, SLC61A1, PDF, FOXO3, PMEPA1, BIRC5, HIC1, TMPPE, PDPK1, ZNF714, MIDEAS, STK35, VPS26C, ZNF587, CLN8, AC005520.1, GLRX5, CSRP1, PCDHGA11, CMTR1, RNF103, VOPP1, TMBIM4,
SUB1, PRKAR1A, PDCD6-AHRR, PLS3, ETNK2, TEX261, RGMB, NCBP2, ZFPM1, TRIM2, HEATR1, VAPA, TMEM250, OGA, FOXK1, PTK2, ONECUT2, LDHB, SNX16, MYO6, LCOR, HIPK1, MAPKAP1, PSMD5, AHNAK2,
ZBTB18, ELOVL2, ZFR, RHOQ, GNL3L, AMFR, ARFRP1, CNRIP1, MED13L, JAM3, EEF1A1, COL6A2, SDHAF2, RFC1, C1orf198, SLC25A29, DSTN, TTL, CAV1, RAB12, RBX1, ARL5B, IP6K1, SELENOF, DBNDD1,
PXN, STK38, MME, GNA13, SUCO, CHKA, DYNLL2, ELAVL1, ARHGAP1, JPH1, SLC6A8, GALNT7, SESN3, CALM3, TIMM50, UBN2, DCK, CCND3, LYPD3, ARPC2, PDGFA, FAM120AOS, CBX2, TNKS2, PRMT2IP,
PANK1, ZBTB34, HMG20B, POLE4, CYB5D1, PI15, NUP42, ZNF460, SERINC3, WASHC4, USP14, ZMAT3, CREB5, ADAMTS1, ABCA1, PPP1R16B, CTNND1, LONRF2, ASB13, FZD5, MCFD2, TMEM65, ROBO1, LRRC8A, BHLHE40,
TAPT1, SGTB, KCTD3, SSR3, MIA-RAB4B, ACTN4, RAB6A, ARPIN, TCIRG1, GLCCI1, PAG1, MAN2A2, CAMK2G, GOLGB1, FUT9, STMN2, BRD10, ATG16L1, ACTG1, EPM2AIP1, DCAF7, MRPL19, TNS1, CRIM1, GINS1,
CYBC1, DUT, UBE2V1, RLF, KCTD10, SCN2A, NHLRC2, SIRPA, ZBTB4, MTSS2, PABPN1, AMMECR1L, VTA1, RAD18, GOLGA3, BTAF1, TMEM50A, LRP12, SRPK2, DIP2B, C2orf68, TNFRSF21, MCC, ZFYVE27, CD44,
VLDLR, ANTXR2, DAZAP1
